# P00050 Plasminogen activating cascade

Organism: Mus musculus
Source: miEAA, miRWalk Pathways mature

microRNAs (2):
- mmu-miR-340-5p
- mmu-miR-9-5p
